tRNA-specific adenosine deaminase activity
Candida dubliniensis CD36, Gene Ontology annotations

Catalysis of the reaction: adenosine + H2O = inosine + NH4+, in a tRNA molecule.

Identifier: GO:0008251
Synonyms: tRNA-adenosine deaminase activity
Parent terms: is a adenosine deaminase activity; is a catalytic activity, acting on a tRNA
Child terms with annotated genes: tRNA-specific adenosine-34 deaminase activity (1)
Aspect: molecular function
Evidence codes: IEA electronic annotation

Genes annotated directly (1):
- CD36_70340 (tRNA-specific adenosine deaminase): enables, IEA

Further genes annotated to more specific terms (1):
- CD36_07670 (uncharacterized protein)
